# PMC6714804-JVI.00714-19-sd003.xlsx-M41 Vs Mock TS up-Unnamed 1

Organism: Homo sapiens
Source: Enrichr library Rummagene signatures
Set type: gene sets mined from supplementary tables of open-access papers
Resource: https://rummagene.com/

Labelled up (87):
- ADAMTS1 (ADAM metallopeptidase with thrombospondin type 1 motif 1)
- ANGPT1 (angiopoietin 1)
- ATF3 (activating transcription factor 3)
- B3GNT7 (UDP-GlcNAc:betaGal beta-1,3-N-acetylglucosaminyltransferase 7)
- BCO1 (beta-carotene oxygenase 1)
- BIRC2 (baculoviral IAP repeat containing 2)
- CAMKK2 (calcium/calmodulin dependent protein kinase kinase 2)
- CASZ1 (castor zinc finger 1)
- CD274 (CD274 molecule)
- CD83 (CD83 molecule)
- CH25H (cholesterol 25-hydroxylase)
- CMPK1 (cytidine/uridine monophosphate kinase 1)
- CMTR1 (cap methyltransferase 1)
- CR1 (complement C3b/C4b receptor 1 (Knops blood group))
- CR1L (complement C3b/C4b receptor 1 like)
- DDX60 (DExD/H-box helicase 60)
- EIF2AK2 (eukaryotic translation initiation factor 2 alpha kinase 2)
- ELF3 (E74 like ETS transcription factor 3)
- EPB41L3 (erythrocyte membrane protein band 4.1 like 3)
- EPSTI1 (epithelial stromal interaction 1)
- FAM149A (family with sequence similarity 149 member A)
- FOXS1 (forkhead box S1)
- GADD45B (growth arrest and DNA damage inducible beta)
- GATA3 (GATA binding protein 3)
- GDPD4 (glycerophosphodiester phosphodiesterase domain containing 4)
- GGT5 (gamma-glutamyltransferase 5)
- HAS2 (hyaluronan synthase 2)
- HELZ2 (helicase with zinc finger 2)
- HSPB9 (heat shock protein family B (small) member 9)
- IFI27 (interferon alpha inducible protein 27)
- IFI27L1 (interferon alpha inducible protein 27 like 1)
- IFI27L2 (interferon alpha inducible protein 27 like 2)
- IFIH1 (interferon induced with helicase C domain 1)
- IFNB1 (interferon beta 1)
- IKBKE (inhibitor of nuclear factor kappa B kinase subunit epsilon)
- IL12A (interleukin 12A)
- IL13RA1 (interleukin 13 receptor subunit alpha 1)
- IL6 (interleukin 6)
- IRF7 (interferon regulatory factor 7)
- ISL2 (ISL LIM homeobox 2)
- KLHL10 (kelch like family member 10)
- LRP3 (LDL receptor related protein 3)
- LY6E (lymphocyte antigen 6 family member E)
- MOV10 (Mov10 RNA helicase)
- MX1 (MX dynamin like GTPase 1)
- MX2 (MX dynamin like GTPase 2)
- NKX6-1 (NK6 homeobox 1)
- NLRC5 (NLR family CARD domain containing 5)
- NR4A2 (nuclear receptor subfamily 4 group A member 2)
- NT5C3B (5'-nucleotidase, cytosolic IIIB)
- OASL (2'-5'-oligoadenylate synthetase like)
- OGFR (opioid growth factor receptor)
- PARP12 (poly(ADP-ribose) polymerase family member 12)
- PARP14 (poly(ADP-ribose) polymerase family member 14)
- PARP9 (poly(ADP-ribose) polymerase family member 9)
- PDK4 (pyruvate dehydrogenase kinase 4)
- PFKFB3 (6-phosphofructo-2-kinase/fructose-2,6-biphosphatase 3)
- PHF11 (PHD finger protein 11)
- PIGA (phosphatidylinositol glycan anchor biosynthesis class A)
- PMAIP1 (phorbol-12-myristate-13-acetate-induced protein 1)
- PPM1J (protein phosphatase, Mg2+/Mn2+ dependent 1J)
- RASSF5 (Ras association domain family member 5)
- RNF213 (ring finger protein 213)
- RSAD2 (radical S-adenosyl methionine domain containing 2)
- SCEL (sciellin)
- SLC2A6 (solute carrier family 2 member 6)
- SNX10 (sorting nexin 10)
- SOCS1 (suppressor of cytokine signaling 1)
- SPTBN5 (spectrin beta, non-erythrocytic 5)
- SQSTM1 (sequestosome 1)
- STAT1 (signal transducer and activator of transcription 1)
- STAT2 (signal transducer and activator of transcription 2)
- STING1 (stimulator of interferon response cGAMP interactor 1)
- TAP1 (transporter 1, ATP binding cassette subfamily B member)
- TIPARP (TCDD inducible poly(ADP-ribose) polymerase)
- TLR3 (toll like receptor 3)
- TNFAIP3 (TNF alpha induced protein 3)
- TNIP2 (TNFAIP3 interacting protein 2)
- TRAFD1 (TRAF-type zinc finger domain containing 1)
- TRANK1 (tetratricopeptide repeat and ankyrin repeat containing 1)
- TRIM25 (tripartite motif containing 25)
- USP18 (ubiquitin specific peptidase 18)
- USP41P (ubiquitin specific peptidase 41, pseudogene)
- ZBTB49 (zinc finger and BTB domain containing 49)
- ZC3HAV1 (zinc finger CCCH-type containing, antiviral 1)
- ZFAND2A (zinc finger AN1-type containing 2A)
- ZNFX1 (zinc finger NFX1-type containing 1)

Study: PMC6714804
